Organism: Drosophila melanogaster
Source: Gene Ontology annotations
Aspect: biological process
Further genes annotated only to more specific terms: 10462
Evidence codes: ND no data

Genes annotated directly: involved in, ND (1919):
CG16826, CG43760, CG13557, CG34179, CG45061, pre-mod(mdg4)-AD, CG42392, CG31279, CG32259, lncRNA:CR32835, CG10657, CG43993, CG34274, lncRNA:CR44214, CG12592, CG33642, CG43968, CG2812, CG43124, CG34453, Osi12, CG32457, nahoda, CG33995, CG13082,
CG8006, CG32248, CG8065, mex1, CG14829, CG44303, CG30177, CG14903, l(2)k05819, CG13038, CG42342, AnxB10, CG43060, l(1)G0469, CG15646, CG13494, CG42867, CG43776, CG43246, CG32603, sowah, CG15879, CG33923, CG33169, CG45486,
CG44476, CG32945, CG30269, CG9106, CG42809, CG44247, CG12861, CG43308, CG43332, CG15471, CG16957, CG33630, CG15563, CG32588, CG7366, CG30001, CG31862, CG43784, CG33757, CG33454, s-cup, asRNA:CR43933, CG43255, CG34012, CG33475,
CG1738, Gem4c, CG5323, CG42585, Pdrg1, CG45491, lncRNA:CR32111, CG31949, CG33769, CG42782, CG34328, CG32388, asRNA:CR43936, CG17190, CG31431, CG42583, CG43326, CG33490, lncRNA:CR32652, CG31867, Sh3beta, Tsp39D, CG14947, CG4666, pre-mod(mdg4)-O,
CG44040, asRNA:Eig63F-2, CG34184, CG5614, lncRNA:CR44171, gdl-ORF39, CG2269, CG43103, CG43050, CG7222, CG34208, CG31819, oaf, CG32181, CG14357, CG44438, bc10, Mst85C, CG32983, CG43841, CG2701, CG44090, CG11560, CG43407, CG42272,
CG32700, CG42323, CG31128, CG30110, CG14218, CG31268, l(2)k10201, CG31131, CG45066, pre-mod(mdg4)-AE, CG33285, CG13919, CG33664, CG34434, CG3841, lncRNA:CR33218, CG4617, CG45489, CG42675, CG33627, Nup37, DEF8, CG32235, CG7785, CG8483,
Muc55B, CG12507, EMC2B, lncRNA:CR32582, CG12971, Kpc2, spaw, CG33687, CG31820, CG13008, CG17217, lncRNA:CR30055, CG43779, CG33777, CG43123, CG44954, CG12237, CG45544, CG32939, CG43068, CG33752, CG33771, CG6654, lncRNA:CR43914, CG31698,
CG14662, CG42846, CG14931, CG33768, CG34225, CG13843, CG42446, CG43318, CG44428, CG15498, gdl, CG33920, CG43710, CG43996, CG10979, CG13532, CG42364, CG43317, CG14929, lncRNA:CR32160, CG30259, CG32720, CG15892, CG34425, CG42561,
CG15375, CG33668, CG8679, CG10005, CG32751, lncRNA:CR44173, CG15820, CG32599, CG32639, CG15909, CG34049, boly, CG16890, CG15435, CG9541, CG44242, CG31230, CG15337, CG10809, CG34206, CG13869, CG5397, CG43800, CG33322, Grl40a,
CG43997, CG5681, CG18731, CG5611, CG43134, CG44290, lcs, dls, CG31775, CG43813, CG42577, lncRNA:CR43681, CG33325, CG34204, CG31760, CG7632, CG43796, CG31835, CG30487, CG33631, Tsp66A, CG31437, Osi2, Osi17, CG30393,
CG43351, CG5928, CG5509, CG13455, CG11755, lncRNA:CR34006, Slip1, CG10734, CG11588, CG42565, CG17193, CG14441, CG33689, CG10317, CG43371, CG44257, CG11373, CG43056, CG13407, Mur29B, CG33271, whip, 825-Oak, CG42855, CG32647,
lncRNA:CR43278, CG12729, CG45075, CG42369, pre-mod(mdg4)-T, CG43901, CG30120, CG13330, CG33798, Fcp3C, betaNACtes4, CG31204, CG14329, Tsp42A, CG42726, flip, CG1344, CG34028, Tsp42Ed, CG43272, CG44153, lncRNA:CR34024, CG44812, CG2811, CG10845,
CG17601, CG8072, CG43204, CG30284, Grl43a, CG12589, CG7884, CG8635, CG13031, CG16825, CG44227, CG9628, CG42789, CG3517, CG32461, CG30355, CG2291, CG45764, CG14826, CG42758, Est17, CG34181, CG44869, CG2617, CG31688,
CG44574, CG13171, CG34167, Pig1, CG42714, CG1138, CG3546, lncRNA:CR34052, CG12594, CG43231, hog, CG5902, Tapdelta, CG32204, CG43195, CG11309, CG30325, CG33468, CG4597, Tsp42Eb, CG10063, CG31533, CG43156, CG33632, CG43232,
CG34149, CG8401, CG11656, CG8746, CG42481, CG44174, CG43338, Hyccin, CG10510, CG33772, CG15282, CG30472, CG2059, CG13693, CG42536, CG42854, CG13247, lncRNA:noe, CG31041, CG17717, CG30076, CG34199, CG43220, CG45546, Mst84B,
CG43072, scpr-C, ND-MWFE, CG18063, CG43401, CG33140, CG43392, CG34277, mtgo, CG42390, lncRNA:CR43150, CG14380, comm2, CG15728, CG33658, CG31806, CG42784, CG45690, CG10560, CG33792, asRNA:CR30267, Osi1, CG34293, CG32625, CG42556,
CG30376, CG44250, CG34029, CG42580, CG43120, CG17267, CG43895, CG14495, CG11404, CG34299, CG42650, CG15888, CG5043, CG15870, salto, CG3610, CG5439, CG34202, CG45011, CG34258, CG32115, CG45064, CG12590, CG31709, CG33773,
CG4438, CG13443, CG5539, CG43149, CG43233, CG31055, CG43328, CG30056, CG34173, asRNA:CR32252, CG15550, jtb, Iris, CG13578, CG10919, CG31740, CG34212, CG43075, CG18542, CG44141, CG13168, CG8236, CG17944, CG10973, CG30197,
CG44088, CG33293, CG12347, Kpc1, CG33647, CG5623, CG10969, CG43190, lawc, CG33307, CG31528, CG32719, CG8001, CG43219, CG43076, CG33287, CG14984, CG34281, CG44405, CG44271, UBL3, ssp6, lncRNA:CR33963, CG15705, CG31921,
pre-mod(mdg4)-X, CG42487, CG13108, CG34107, lncRNA:CR43949, CG31600, CG42806, CG30271, pre-lola-G, CG30432, CG45765, fit, Ccdc58, lncRNA:CR42719, CG7739, CG4734, CG45076, CG11362, CG32073, CG45084, CG11060, CG12984, CG30065, lncRNA:CR42790, CG6333,
CG31347, CG44163, CG34305, CG30369, CG33483, CG42495, CG13996, Myo95E, CG43659, CG43732, Snx21, Ice2, CG31206, CG43331, CG44623, CG44314, CG31952, CG11367, CG43082, CG15249, CG15130, CG34370, Diedel2, CG14246, CG43915,
CG6683, Msr-110, CG31898, CG43816, CG10911, CG45488, CG42635, CG14212, CG32425, CG33510, Osi10a, CG9154, CG33463, CG45545, CG32727, CG42833, CG31327, CG8568, CG33500, CG9164, CG42835, CG42661, CG43393, CG31909, CG9483,
CG43755, CG42266, CG32214, CG42307, h-cup, CG34216, CG8852, CG43694, CG43449, CG32856, CG33927, betaNACtes2, CG44014, CG34310, gvl, CG8910, CG34043, CG12945, CG43091, CG45413, CG8089, CG33643, tfc, lncRNA:CR32553, CG15764,
CG5707, CG32987, CG33914, CG33453, CG13364, CG42391, Tcs6, sba, CG6304, CG15431, CG3568, CG32320, CG14229, CG43187, CG12883, CG34236, CG33764, Arfrp1, CG30060, CG32213, CG42570, CG43867, CG8301, CG43618, Myo81F,
CG14659, CG43396, CG43645, CG42526, CG43931, CG15211, CG5913, CG31710, CG13970, CG13685, CG43094, CG31174, lncRNA:CR44202, CG32032, CG12128, CG43677, CG12994, CG34222, CG43924, CG43324, CG33704, CG42866, CG32655, CG42740, CG32453,
CG14464, CG14054, CG43777, CG32240, CG10035, lectin-21Cb, CG6693, CG10674, CG42711, CG10731, CG32507, CG43182, CG43179, CG34141, CG42288, CG42851, CG43339, CG34185, CG4751, CG14395, CG13476, CG42655, CG31788, lncRNA:CR44204, CG7841,
Kua, CG34292, CG31559, CG34180, CG44439, CG34298, CG17754, CG5280, CG43680, CG4757, CG14454, Tsp96F, CG11741, Osi3, CG33339, CG43445, CG31109, CG30484, CG32806, CG33626, CG34300, CG13699, CG45691, CG31817, CG4744,
Mhcl, CG12948, CG8508, CG13474, CG43315, dbf, CG30096, CG45080, CG15144, CG13738, CG15927, CG33922, CG18538, CG13231, CG45078, CG30080, CG12521, CG10205, CG18335, CCY, CG42752, CG34230, CG13465, CG34241, lncRNA:CR32194,
msb1l, CG13733, CG9119, CG43192, CG43725, CG11815, CG34169, CG43731, CG13539, CG15425, CG14154, CG43191, CG33654, CG15153, CG42656, CG15404, CG44013, CG42287, CG13375, CG13028, CG33228, CG34007, CG15136, CG17361, CG17672,
CG43112, CG17047, CG43774, CG32189, CG14000, CG45099, CG34432, CG43447, CG12853, pre-mod(mdg4)-G, CG42544, CG13511, CG12278, CG1172, CG42531, CG13228, CG9084, CG43207, CG11444, CG43438, CG34126, CG33252, CG5262, CG5938, CG45089,
CG32591, Osi11, CG14053, CG43773, a5, CG44426, Arms, CG13058, CG34269, CG43342, CG10752, CG31088, CG13005, CG10031, CG13538, CG43349, CG43397, CG17378, CG15545, CG17974, CG43293, CG44475, CG34302, CG42693, Ag5r,
CG43208, pre-mod(mdg4)-P, CG10171, CG10366, CG32161, CG42682, CG43267, CG45069, CG43249, CG13010, CG43175, CG30447, lncRNA:CR43132, CG14106, CG44270, CG15082, CG42680, CG8646, Mst33A, CG14961, Ttc1, CG14316, CG33332, CG5968, CG12672,
CG34008, CG31897, CG15546, CG34251, CG7133, CG32106, Bem46, CG30385, CG33665, CG43814, CG14300, CG13362, CG34219, CG4021, CG33672, CG31784, wa-cup, CG14492, PIG-X, Tsp29Fb, CG7634, CG45676, CG14330, CG33667, CG15734,
CG32119, CG13131, CG44286, CG34221, CG3368, CG42690, prd1, CG15564, CG44362, CG43221, CG3306, CG43115, CG13380, CG43098, CG13039, CG30357, CG34431, CG33229, CG31798, CG6621, lncRNA:CR43193, CG17564, CG12828, CG31294, CG31735,
CG42781, CG30270, CG43394, CG33641, CG33278, CG43095, CG30273, CG32712, CG33337, CG12438, CG13255, CG3081, CG32191, CG12081, CG14082, CG34429, CG31407, Hez, CG42493, CG33722, lncRNA:CR15061, CG4101, CG6614, CG43366, CG5577,
CG33673, CG15143, CG14050, CG4955, CG42560, CG15741, CG44521, CG2225, CG42592, CG14286, SP1173, CG44625, CG15336, CG31226, CG14834, CG30416, pre-mod(mdg4)-N, lncRNA:CR31526, CG34190, CG14556, CG32198, CG34443, CG43386, CG32391, CG34332,
CG14151, CG42878, CG33284, betaNACtes6, CG34026, CG34286, alrm, CG4789, CG31550, CG8750, lncRNA:CR32773, CG14891, CG31800, CG13721, CG15878, CG42393, CG11807, CG6569, CG31125, CG42841, CG7131, CG42691, CG31678, CG34445, CG33267,
ng3, CG43922, CG6280, CG31601, CG13449, CG16711, djl, CG42662, CG18622, Cep164, CG42831, CG18469, asRNA:CR31845, pre-mod(mdg4)-K, CG3323, CG43678, CG15601, CG43137, CG6931, CG14384, CG45086, CG32266, CG34223, CG45060, CG44569,
CG42566, CG34038, CG30429, CG13501, CG30391, CG43153, CG32095, CG13002, CG33669, CG43071, CG43880, CG43271, CG42263, CG14369, CG31525, CG42834, CG6216, CG42233, CG42470, CG43798, CG32246, CG45603, CG9877, CG14326, CG43400,
CG13332, CG13605, Arl4, CG32074, CG14313, CG34442, lncRNA:CR45669, pre-mod(mdg4)-E, lncRNA:CR44319, Syt14, CG2841, CG43935, CG31337, hbt, CG33978, CG31639, CG17048, CG13326, CG32225, CG13055, CG30108, CG43691, CG43168, CG9795, CG7402,
CG9801, CG43117, CG1103, CG31861, Glg1, Lime, Mur82C, Dlip2, ng2, CG43139, CG33493, CG32846, CG43391, CG32988, CG12920, CG42634, CG33795, CG13428, CG15127, CG12426, CG42763, CG14692, CG43057, CG13217, CG6628,
CG30192, CG43325, CG44261, CG33645, CG8204, CG16984, CG44044, pre-mod(mdg4)-Y, CG1637, CG43084, CG34382, CG13148, Gagr, CG15572, CG12826, CG13502, CG33981, Grl36a, CG42523, CG43125, CG34377, CG33796, dtn, CG12470, CG44038,
CG2794, l(2)09851, CG32487, CG33928, CG15432, CG34027, CG33269, CG17486, CG43088, CG43829, CG31446, CG4502, CG33919, CG31051, CG32681, c11.1, CG15731, CG17186, CG12674, CG14377, CG33199, CG17207, CG32829, CG12947, CG9018,
CG9269, CG43844, lncRNA:CR44299, Grl62a, CG9101, CG31286, CG44253, CG42832, CG32590, CG43230, CG4382, CG33766, asRNA:CR43885, CG12126, CG44002, CG13123, CG9815, CG32797, CG31415, CG34174, CG17233, CG12115, CG9926, CG32117, Rdh,
side-II, CG43327, CG43920, CG42507, CG17219, CG15576, Andorra, CG43390, CG15605, CG33758, lncRNA:CR43952, CG3386, CG43248, CG15097, CG44094, swif, CG1971, CG44385, CG45092, flap, CG33262, CG14717, CG12491, CG42559, CG17931,
Osi4, Ag5r2, CG15358, CG8152, CG42703, CG34280, CG34210, CG31253, CG32102, CG32023, lncRNA:CR45232, CG3611, CG34165, CG43093, CG11666, CG32713, olf186-M, Hou, lncRNA:CR44338, CG34375, CG12448, Grl62b, CG14332, CG42581, betaNACtes1,
CG43646, CG33509, CG14877, pre-mod(mdg4)-AA, CG3511, Alp13, CG33640, CG31516, CG33783, GV1, lncRNA:CR43199, CG43982, CG11449, CG12182, CG43296, CG32544, CG42568, CG34250, CG34040, CG45063, CG43750, CG42404, CG2871, CG45428, CG45766,
CG8854, CG43709, CG6980, l(3)80Fg, CG42847, CG45154, CG42361, CG18536, CG9777, CG13138, CG15399, CG32280, CG15882, CG43702, CG32686, lncRNA:CR34047, CG33268, CG32241, CG18368, CG32718, CG7083, CG43203, CG45095, CG44142, Slc25A46b,
Osi16, CG43237, ng1, CG8997, CG18095, CG10086, CG1142, CG9626, CG43439, CG31870, CG42688, CG14089, CG34433, asRNA:CR31912, CG33189, CG43341, CG13870, CG9263, CG33272, CG31848, CG43059, CG44406, sip2, CG10970, CG42857,
CG18171, CG30109, CG3687, CG45494, CG14182, CG10283, CG10151, CG32668, CG5478, CG31542, CG45088, CG34337, CG15333, CG43329, CG1421, l(2)k09913, CG33299, CG43251, CG33301, CG43348, CG7650, CG11786, cola, Sdic4, CG2519,
CG32040, CG45770, CG30324, CG44815, CG12003, Cralbp, CG34234, CG14669, CG10348, CG34112, CG15185, CG12307, CG43077, CG10646, CG9933, CG12106, Grl36b, lncRNA:CR44206, gprs, CG45062, CG42876, Osi19, CG32295, CG33217, CG11756,
CG33998, CG43815, CG13566, CG42346, CG30334, w-cup, CG31606, CG18304, CG34303, CG32537, CG14115, CG45116, CG30075, l(3)04053, CG42694, CG14499, saturn, CG30403, prim, CG14042, CG32811, CG11474, CG31404, lncRNA:CR43695, lncRNA:CR43890,
lncRNA:CR31044, CG4714, lncRNA:CR43166, CG17162, lncRNA:CR43285, CG33947, CG33666, CG4951, CG42586, CG45490, CG17169, dao, CG10139, CG12483, pre-mod(mdg4)-I, CG32195, CG13096, CG34045, CG14570, Svil, CG11127, CG31482, pre-mod(mdg4)-Z, CG42587, CG32679,
CG13561, CG9922, CG43121, CG13170, CG42710, Kebab, CG12698, term, CG16739, CG32228, CG34105, CG43630, CG44437, CG40498, att-ORFB, CG34327, CG3345, CG10347, CG32182, CG15548, CG14537, CG14759, CG15365, CG42558, CG42590,
CG10164, CG4229, CG43290, CG12725, CG5080, CG32551, CG14546, CG15824, CG32726, CG42660, CG11768, CG31910, CG34288, CG31050, CG13810, CG30398, CG42676, CG32202, CG15387, CG45087, CG32163, CG42240, CG42692, CG42852, CG41242,
CG13033, CG30026, Tsp42Ee, CG5704, l(2)SH0834, CG7381, CG42869, CG34279, CG4278, CG12661, Osi6, CG11585, CG18540, CG7168, atilla, CG31249, CG43679, CG12206, CG34211, CG33725, CG34188, CG14854, CG13127, CG42246, Grl62c,
lncRNA:CR33987, CG44139, lncRNA:CR42862, CG18539, CG7457, CG33003, CG34134, hale, lncRNA:CR44295, CG34287, pre-mod(mdg4)-L, c12.2, CG9822, CG43354, CG30184, CG32299, lncRNA:CR44229, CG14561, CG13724, Jabba, CG42649, CG43229, CG13081, MtnF, CG34160,
CG15712, CG32450, CG31464, Pstk, CG13022, CG12992, CG12439, CG15247, CG43064, Pif1B, CG3222, CG18234, pre-mod(mdg4)-U, CG43638, CG12538, CG43403, CG45072, CG42597, CG14668, ng4, CG34263, CG14257, CG43092, CG15172, CG34338,
CG30058, CG31517, CG44532, CG42579, CG44195, CG34039, CG44251, CG13484, pre-mod(mdg4)-C, CG42471, CG34213, CG44001, CG43210, CG14708, CG45067, CG43131, CG34201, Crtp, CG13361, CG43788, CG43711, CG43923, CG42759, CG7974, lncRNA:CR34044,
lncRNA:CR32690, CG33286, aln, CG8476, CG6290, CG7872, CG13385, CG32196, CG32452, lmgB, CG44622, CG43321, CG31157, CG2082, CG14631, CG45307, CG43448, CG10185, CG30151, CG7139, CG30105, CG43277, CG42633, CG43362, CG32817,
CG13016, CG13540, CG43742, CG15579, Osi21, CG43114, CG15599, CG15484, CG34163, CG18265, Glyat, CG42764, CG43450, CG9970, CG42562, CG12914, CG42718, CG13558, CG12104, CG43138, CG7202, CG13847, CG33341, CG34273, CG34135,
CG5062, CG9992, CG10064, CG34116, CG13070, CG43054, CG17159, r-cup, CG3199, CG31675, CG43062, CG30413, CG7016, CG13252, CG30160, CG14837, CG15514, CG34232, CG34289, CG17786, CG34106, CG43316, CG14341, CG9346, CG32855,
CG13154, CG1850, CG42394, CG44037, CG12851, CG12848, CG32188, Osi8, CG6362, CG14488, CG31789, CG8641, CG1288, MESK4, CG34178, CG32298, CG31161, lncRNA:CR43961, CG11634, CG31677, CG12231, betaNACtes3, CG31816, CG42557, CG12923,
Pif2, schuy, CG2267, CG32170, CG32816, CG33655, CG13216, CG10516, CG44259, CG43902, CG34125, CG33340, CG33469, hlk, CG33489, Ufsp1, CG17855, pre-mod(mdg4)-B, CG14315, CG33125, CG43245, CG12679, CG33703, CG30099, CG12849,
CG15196, Reg-5, CG34307, CG44624, CG12682, CG34015, CG14974, CG30222, CG13884, lncRNA:CR42715, CG15332, CG44329, CG33017, CG15461, CG30485, CG44355, CG13272, CG42810, CG13457, CG8958, CG33191, CG31274, CG15517, CG46281, CG43376,
CG33648, CG18170, CG43083, CG45122, lncRNA:CR43991, CG43799, CG34203, CG45218, CG42792, CG30338, CG5399, CG34458, pre-mod(mdg4)-AB, CG33136, CG43851, CG33290, lncRNA:CR31647, CG33342, CG45085, CG32212, Tsp29Fa, Diedel3, CG13877, CG14518, CG3558,
CG31626, CG31296, Scgalpha, CG44158, CG34021, CG42367, CG34457, l(2)05714, CG44341, CG43925, CG11791, CG42445, CG10013, CG14563, CG33702, lncRNA:CR14310, lncRNA:CR34046, CG13727, CG6073, CG13786, lncRNA:CR43950, CG45493, jp, CG43181, CG43209,
CG33700, CG4970, CG33767, CG14007, CG32815, CG18266, CG12502, CG33306, CG15317, CG43169, Tsp42Ea, CG42779, CG15535, CG44477, CG43107, CG43133, CG34054, CG13829, lncRNA:CR31386, CG16824, pre-mod(mdg4)-W, CG43312, CG6424, CG14562, Gem4b,
CG44403, CG17344, CG43965, Grl65a, CG8569, CG10680, CG9109, CG33784, CG13639, CG14006, CG33235, lncRNA:CR44178, CG4250, CG32750, CG13040, CG13337, CG43789, asRNA:CR44205, CG31244, CG13367, CG33062, CG42578, CG1143, CG8519, CG46301,
CG33770, CG14400, CG44102, CG44140, CG9986, CG16800, CG13454, CG33721, CG13471, CG9400, CG34446, CG43288, CG43938, CG32554, CG43330, CG46025, hubl, CG31804, CG13545, CG10584, CG5386, CG32651, daed, Tsp66E, lncRNA:CR43406,
CG43739, CG8003, scpr-B, CG11099, CG31468, pre-mod(mdg4)-H, CG3257, CG15525, CG45100, CG13725, CG34248, CG34428, CG5217, CG42659, CG34196, CG17778, CG12713, uncNacbeta, CG33710, CG33477, CG43291, CG5151, Muc30E, CG43402, CG34256,
CG11816, CG43101, CG42489, CG43106, CG5327, CG30154, CG7080, nis, CG34312, CG12784, Osi13, CG43954, p-cup, CG31769, CG3634, CG14113, CG43919, CG15642, CG45073, CG31457, CG12105, CG8260, drn, CG33137, pre-mod(mdg4)-J,
CG42542, CG43198, CG32650, CG3342, CG7271, CG43244, Ppr-Y, l(1)G0289, CG45487, ODA-Dnal1, CG13198, CG45081, CG5225, CG43147, CG34450, CG43135, CG30411, lncRNA:CR43104, CG33511, lncRNA:CR32027, hydra, CG42591, ImpL1, CG43163, CG43052,
CG34162, CG33308, CG30380, CG15803, CG32192, CG42681, CG17744, CG13155, pre-mod(mdg4)-V, CG4983, CG42363, CG14676, CG43894, CG9624, CG34444, CkIIalpha-i3, CG15710, CG43886, CG43254, CG42654, CG2861, CG12929, CG12692, CG8858, CG43273,
CG2991, CG33912, CG11980, CG31815, whe, CG4631, CG13376, t-cup, CG32448, CG40198, CG34430, CG12723, Os-C, CG34164, CG31465, CG32512, CG15145, retinin, SmydA-7, CG34265, Osi5, CG32107, CG45079, CG43061, CG31231,
CG15784, CG42870, CG42355, Tsen15, CG17260, CG33476, CG42553, lncRNA:CR43287, CG33644, CG34238, CG31459, lncRNA:iab8, CG43647, Osi22, CG10208, GstT4, CG33679, CG15536, CG43109, CG43850, CG43185, CG32017, CG3880, CG15891, CG14658,
CG43843, Slc25A46a, CG43090, CG34235, CG43111, CG34041, CG45492, CG33309, CG45101, CG33775, CG43116, CG31538, CG34030, Tsp47F, Dgp-1, CG44325, Osi14, CG15124, CG42535

GO term: biological_process
A biological process is the execution of a genetically-encoded biological module or program. It consists of all the steps required to achieve the specific biological objective of the module. A biological process is accomplished by a particular set of molecular functions carried out by specific gene products (or macromolecular complexes), often in a highly regulated manner and in a particular temporal sequence.
Identifier: GO:0008150
Synonyms: biological process; physiological process
Child terms with annotated genes: immune system process (400); cellular process (9022); viral process (31); reproductive process (1503); multicellular organismal process (3211); developmental process (2845); growth (185); locomotion (138); homeostatic process (507); pigmentation (80); biological process involved in interspecies interaction between organisms (532); rhythmic process (119); response to stimulus (2746); localization (2299); biological process involved in intraspecies interaction between organisms (7); biological regulation (4634); detoxification (99)
